GOMF_PALMITOYL_HYDROLASE_ACTIVITY
Mus musculus, MSigDB 2026.2.Mm, GO molecular function

palmitoyl hydrolase activity

Exact source: GO:0098599

Members (15):
Lyplal1, Abhd17a, Abhd10, Abhd13, Abhd12, Abhd17b, Lypla1, Cpt1c, Cln5, Abhd17c, Ppt1, Lypla2, Desi1, Ppt2, Desi2
